Organism: Danio rerio
Source: Gene Ontology annotations
Aspect: cellular component
Evidence codes: IBA biological aspect of ancestor

Genes annotated directly (3):
- sart3 (spliceosome associated factor 3, U4/U6 recycling protein): part of, IBA
- rnps1 (RNA binding protein S1, serine-rich domain): part of, IBA
- acin1b (apoptotic chromatin condensation inducer 1b): part of, IBA

GO term: ASAP complex
A protein complex involved in regulation of mRNA processing and apoptosis. It binds to RNA in a sequence-independent manner and is recruited to the EJC prior to or during the splicing process. In humans the core proteins are RNPS1, SAP18 and ACIN1.
Identifier: GO:0061574
Parent terms: is a protein-containing complex
